hard palate development (GO:0060022)
Homo sapiens, miEAA, GO Annotations indirect mature

microRNAs (74):
- hsa-miR-1207-5p
- hsa-miR-122b-3p
- hsa-miR-1252-3p
- hsa-miR-1271-3p
- hsa-miR-128-3p
- hsa-miR-136-3p
- hsa-miR-145-5p
- hsa-miR-146a-3p
- hsa-miR-1470
- hsa-miR-148b-3p
- hsa-miR-155-5p
- hsa-miR-197-3p
- hsa-miR-1976
- hsa-miR-21-3p
- hsa-miR-2114-3p
- hsa-miR-212-3p
- hsa-miR-221-3p
- hsa-miR-25-3p
- hsa-miR-26b-5p
- hsa-miR-3183
- hsa-miR-32-5p
- hsa-miR-320e
- hsa-miR-339-5p
- hsa-miR-363-3p
- hsa-miR-3662
- hsa-miR-367-3p
- hsa-miR-3689d
- hsa-miR-376a-5p
- hsa-miR-3909
- hsa-miR-422a
- hsa-miR-4270
- hsa-miR-4441
- hsa-miR-4528
- hsa-miR-455-5p
- hsa-miR-4667-3p
- hsa-miR-4698
- hsa-miR-4723-3p
- hsa-miR-4728-3p
- hsa-miR-4760-5p
- hsa-miR-4763-3p
- hsa-miR-4766-5p
- hsa-miR-4790-3p
- hsa-miR-505-3p
- hsa-miR-505-5p
- hsa-miR-539-5p
- hsa-miR-550a-3-5p
- hsa-miR-550a-5p
- hsa-miR-550b-2-5p
- hsa-miR-628-5p
- hsa-miR-6754-5p
- hsa-miR-6769b-3p
- hsa-miR-6808-5p
- hsa-miR-6817-3p
- hsa-miR-6819-3p
- hsa-miR-6823-3p
- hsa-miR-6845-3p
- hsa-miR-6851-5p
- hsa-miR-6852-3p
- hsa-miR-6873-3p
- hsa-miR-6877-3p
- hsa-miR-6893-5p
- hsa-miR-6894-5p
- hsa-miR-7110-3p
- hsa-miR-7111-3p
- hsa-miR-7154-3p
- hsa-miR-765
- hsa-miR-766-5p
- hsa-miR-7844-5p
- hsa-miR-7847-3p
- hsa-miR-7854-3p
- hsa-miR-8061
- hsa-miR-92a-3p
- hsa-miR-92b-3p
- hsa-miR-940
